# Slender finger

Organism: Homo sapiens
Source: Human Phenotype Ontology gene annotations

Fingers that are disproportionately narrow (reduced girth) for the hand/foot size or build of the individual.

Genes with this phenotype in their diseases (36):
- BORCS8 (BLOC-1 related complex subunit 8): neurodegeneration, infantile-onset, with optic atrophy and brain abnormalities (OMIM:620987, 1/4)
- WDR73 (WD repeat domain 73): Galloway-Mowat syndrome 1 (OMIM:251300)
- EFTUD2 (elongation factor Tu GTP binding domain containing 2): mandibulofacial dysostosis-microcephaly syndrome (OMIM:610536)
- DSE (dermatan sulfate epimerase): Musculocontractural Ehlers-Danlos syndrome (ORPHA:2953, very frequent)
- CHST14 (carbohydrate sulfotransferase 14): Musculocontractural Ehlers-Danlos syndrome (ORPHA:2953, very frequent)
- TRAPPC9 (trafficking protein particle complex subunit 9): intellectual developmental disorder, autosomal recessive 13 (OMIM:613192, 1/3)
- ATRX (ATRX chromatin remodeler): intellectual disability-hypotonic facies syndrome, X-linked, 1 (OMIM:309580)
- SLC9A6 (solute carrier family 9 member A6): Christianson syndrome (OMIM:300243)
- BICRA (BRD4 interacting chromatin remodeling complex associated protein): Coffin-Siris syndrome 12 (OMIM:619325, 1/12)
- IFT140 (intraflagellar transport 140): Cranioectodermal dysplasia 5 (OMIM:621180, 1/1)
- ASCC3 (activating signal cointegrator 1 complex subunit 3): intellectual developmental disorder, autosomal recessive 81 (OMIM:620700, 1/11)
- NFIX (nuclear factor I X): Marshall-Smith syndrome (OMIM:602535, 1/2)
- COL6A1 (collagen type VI alpha 1 chain): Ullrich congenital muscular dystrophy (ORPHA:75840, frequent)
- PPP1R15B (protein phosphatase 1 regulatory subunit 15B): Primary microcephaly-mild intellectual disability-young-onset diabetes syndrome (ORPHA:391408, occasional)
- LFNG (LFNG O-fucosylpeptide 3-beta-N-acetylglucosaminyltransferase): spondylocostal dysostosis 3, autosomal recessive (OMIM:609813, 1/1)
- SATB2 (SATB homeobox 2): SATB2-associated syndrome due to a chromosomal rearrangement (ORPHA:251028, occasional)
- PACS1 (phosphofurin acidic cluster sorting protein 1): Schuurs-Hoeijmakers syndrome (ORPHA:329224, occasional)
- KANSL1 (KAT8 regulatory NSL complex subunit 1): Koolen-de Vries syndrome (OMIM:610443, 11/18)
- TRMT10A (tRNA methyltransferase 10A): Primary microcephaly-mild intellectual disability-young-onset diabetes syndrome (ORPHA:391408, occasional)
- FEM1B (fem-1 homolog B): neurodevelopmental disorder with behavioral, ear, and skeletal abnormalities (OMIM:621263, 1/5)
- HYOU1 (hypoxia up-regulated 1): granulocytopenia with immunoglobulin abnormality (OMIM:233600, 1/1)
- TPR (translocated promoter region, nuclear basket protein): intellectual developmental disorder, autosomal recessive 79 (OMIM:620393, 2/2)
- BPTF (bromodomain PHD finger transcription factor): neurodevelopmental disorder with dysmorphic facies and distal limb anomalies (OMIM:617755, 1/10)
- GNB2 (G protein subunit beta 2): neurodevelopmental disorder with hypotonia and dysmorphic facies (OMIM:619503, 1/1)
- COL6A2 (collagen type VI alpha 2 chain): Ullrich congenital muscular dystrophy (ORPHA:75840, frequent)
- CDC42BPB (CDC42 binding protein kinase beta): Chilton-Okur-Chung neurodevelopmental syndrome (OMIM:619841, 1/14)
- MSL2 (MSL complex subunit 2): Karayol-Borroto-Haghshenas neurodevelopmental syndrome (OMIM:620985, 1/25)
- USP9X (ubiquitin specific peptidase 9 X-linked): X-linked female restricted facial dysmorphism-short stature-choanal atresia-intellectual disability (ORPHA:480880, occasional)
- MTR (5-methyltetrahydrofolate-homocysteine methyltransferase): methylcobalamin deficiency type cblG (OMIM:250940, 1/3)
- GTF3C3 (general transcription factor IIIC subunit 3): neurodevelopmental disorder with dysmorphic facies, brain anomalies, and seizures (OMIM:621201, 1/12)
- TBCB (tubulin folding cofactor B): neurodevelopmental disorder with behavioral abnormalities and childhood-onset spastic paraplegia (OMIM:621382, 1/8)
- COL3A1 (collagen type III alpha 1 chain): polymicrogyria with or without vascular-type Ehlers-Danlos syndrome (OMIM:618343)
- COL12A1 (collagen type XII alpha 1 chain): Ullrich congenital muscular dystrophy (ORPHA:75840, frequent)
- TRA2B (transformer 2 beta homolog): Ramond-Elliott neurodevelopmental syndrome (OMIM:621421, 1/7)
- COL6A3 (collagen type VI alpha 3 chain): Ullrich congenital muscular dystrophy (ORPHA:75840, frequent)
- KIF22 (kinesin family member 22): Spondyloepimetaphyseal dysplasia with joint laxity, leptodactylic type (ORPHA:93360, frequent)

Further genes annotated to more specific terms (134):
- SUFU (SUFU negative regulator of hedgehog signaling)
- MRPS22 (mitochondrial ribosomal protein S22)
- CNTN1 (contactin 1)
- COL2A1 (collagen type II alpha 1 chain)
- ZEB2 (zinc finger E-box binding homeobox 2)
- ASPH (aspartate beta-hydroxylase)
- POR (cytochrome p450 oxidoreductase)
- PTCH2 (patched 2)
- VPS13B (vacuolar protein sorting 13 homolog B)
- FBN1 (fibrillin 1)
- LETM1 (leucine zipper and EF-hand containing transmembrane protein 1)
- ACTA2 (actin alpha 2, smooth muscle)
- PYCR2 (pyrroline-5-carboxylate reductase 2)
- TBX1 (T-box transcription factor 1)
- JMJD1C (jumonji domain containing 1C)
- FGFR2 (fibroblast growth factor receptor 2)
- IPO8 (importin 8)
- UBE3B (ubiquitin protein ligase E3B)
- BNC1 (basonuclin zinc finger protein 1)
- COMT (catechol-O-methyltransferase)
- MAT2A (methionine adenosyltransferase 2A)
- CHRNG (cholinergic receptor nicotinic gamma subunit)
- MFAP5 (microfibril associated protein 5)
- PRKG1 (protein kinase cGMP-dependent 1)
- PLOD1 (procollagen-lysine,2-oxoglutarate 5-dioxygenase 1)
- ELN (elastin)
- ATP2B1 (ATPase plasma membrane Ca2+ transporting 1)
- SON (SON DNA and RNA binding protein)
- FBN2 (fibrillin 2)
- CYP26B1 (cytochrome P450 family 26 subfamily B member 1)
- PIGG (phosphatidylinositol glycan anchor biosynthesis class G (EMM blood group))
- SMAD3 (SMAD family member 3)
- HEY2 (hes related family bHLH transcription factor with YRPW motif 2)
- SOX6 (SRY-box transcription factor 6)
- TGFBR1 (transforming growth factor beta receptor 1)
- EFEMP1 (EGF-like fibulin extracellular matrix protein 1)
- ACTG2 (actin gamma 2, smooth muscle)
- FGFR3 (fibroblast growth factor receptor 3)
- SPIDR (scaffold protein involved in DNA repair)
- CBS (cystathionine beta-synthase)
- EMILIN1 (elastin microfibril interfacer 1)
- FOXE3 (forkhead box E3)
- ZDHHC9 (zDHHC palmitoyltransferase 9)
- SKI (SKI proto-oncogene)
- SMAD2 (SMAD family member 2)
- HIRA (histone cell cycle regulator)
- EFEMP2 (EGF-like fibulin extracellular matrix protein 2)
- ASXL3 (ASXL transcriptional regulator 3)
- RREB1 (ras responsive element binding protein 1)
- SRSF1 (serine and arginine rich splicing factor 1)
- HNRNPH1 (heterogeneous nuclear ribonucleoprotein H1)
- OSGEP (O-sialoglycoprotein endopeptidase)
- NELFA (negative elongation factor complex member A)
- FBXO11 (F-box protein 11)
- MAPK1 (mitogen-activated protein kinase 1)
- B4GALT7 (beta-1,4-galactosyltransferase 7)
- RNU4-2 (RNA, U4 small nuclear 2)
- PQBP1 (polyglutamine binding protein 1)
- CIC (capicua transcriptional repressor)
- SMS (spermine synthase)
- FARSA (phenylalanyl-tRNA synthetase subunit alpha)
- SIN3A (SIN3 transcription regulator family member A)
- MED12 (mediator complex subunit 12)
- NSD2 (nuclear receptor binding SET domain protein 2)
- GP1BB (glycoprotein Ib platelet subunit beta)
- SH2B1 (SH2B adaptor protein 1)
- PRDM5 (PR/SET domain 5)
- CTBP1 (C-terminal binding protein 1)
- AEBP1 (AE binding protein 1)
- FIGLA (folliculogenesis specific bHLH transcription factor)
- CPLX1 (complexin 1)
- DPAGT1 (dolichyl-phosphate N-acetylglucosaminephosphotransferase 1)
- PEPD (peptidase D)
- CRKL (CRK like proto-oncogene, adaptor protein)
- MTM1 (myotubularin 1)
- ABL1 (ABL proto-oncogene 1, non-receptor tyrosine kinase)
- SCARF2 (scavenger receptor class F member 2)
- MYLK (myosin light chain kinase)
- BMP1 (bone morphogenetic protein 1)
- FBLN5 (fibulin 5)
- YRDC (yrdC N6-threonylcarbamoyltransferase domain containing)
- XYLT2 (xylosyltransferase 2)
- ZNF469 (zinc finger protein 469)
- NUP107 (nucleoporin 107)
- MSH4 (mutS homolog 4)
- RECQL (RecQ like helicase)
- BGN (biglycan)
- PHF8 (PHD finger protein 8)
- HNRNPH2 (heterogeneous nuclear ribonucleoprotein H2)
- UGGT1 (UDP-glucose glycoprotein glucosyltransferase 1)
- ZSWIM7 (zinc finger SWIM-type containing 7)
- POLR3H (RNA polymerase III subunit H)
- TGFB2 (transforming growth factor beta 2)
- RNU5B-1 (RNA, U5B small nuclear 1)
- SLC2A10 (solute carrier family 2 member 10)
- NPR2 (natriuretic peptide receptor 2)
- H3-3B (H3.3 histone B)
- SMAD4 (SMAD family member 4)
- LOX (lysyl oxidase)
- UFD1 (ubiquitin recognition factor in ER associated degradation 1)
- BCR (BCR activator of RhoGEF and GTPase)
- COL11A1 (collagen type XI alpha 1 chain)
- FLNA (filamin A)
- CTSC (cathepsin C)
- MOCS3 (molybdenum cofactor synthesis 3)
- AMER1 (APC membrane recruitment protein 1)
- NR5A1 (nuclear receptor subfamily 5 group A member 1)
- MYH11 (myosin heavy chain 11)
- FSHR (follicle stimulating hormone receptor)
- PAPPA2 (pappalysin 2)
- SMARCE1 (SWI/SNF related BAF chromatin remodeling complex subunit E1)
- SEC24C (SEC24 homolog C, COPII component)
- NARS1 (asparaginyl-tRNA synthetase 1)
- OTUD6B (OTU deubiquitinase 6B)
- NKAP (NFKB activating protein)
- NALCN (sodium leak channel, non-selective)
- BMP15 (bone morphogenetic protein 15)
- STUB1 (STIP1 homology and U-box containing protein 1)
- DLG4 (discs large MAGUK scaffold protein 4)
- PIEZO2 (piezo type mechanosensitive ion channel component 2)
- ALG14 (ALG14 UDP-N-acetylglucosaminyltransferase subunit)
- PSMC3IP (PSMC3 interacting protein)
- LAGE3 (L antigen family member 3)
- TGFB3 (transforming growth factor beta 3)
- HERC1 (HECT and RLD domain containing E3 ubiquitin protein ligase family member 1)
- NPR3 (natriuretic peptide receptor 3)
- THSD4 (thrombospondin type 1 domain containing 4)
- BRD4 (bromodomain containing 4)
- ARVCF (ARVCF delta catenin family member)
- TGFBR2 (transforming growth factor beta receptor 2)
- B3GALT6 (beta-1,3-galactosyltransferase 6)
- PTCH1 (patched 1)
- UPF3B (UPF3B regulator of nonsense mediated mRNA decay)
- C1R (complement C1r)

Identifier: HP:0001238
Synonyms: Narrow fingers; Slender fingers; thin fingers
Parent terms: is a Abnormal finger morphology
Child terms with annotated genes: Arachnodactyly (137)
